ZNF551
Homo sapiens, miEAA, NPInter mature

microRNAs (23):
hsa-miR-374b-3p, hsa-miR-670-5p, hsa-miR-23c, hsa-miR-384, hsa-miR-543, hsa-miR-138-2-3p, hsa-miR-486-3p, hsa-miR-181b-3p, hsa-miR-215-5p, hsa-miR-876-5p, hsa-miR-130a-3p, hsa-miR-154-3p, hsa-miR-217-5p, hsa-miR-186-3p, hsa-miR-192-3p, hsa-miR-23a-3p, hsa-miR-874-3p, hsa-miR-3167, hsa-miR-135b-5p, hsa-miR-23b-3p, hsa-miR-4262, hsa-miR-450a-1-3p, hsa-miR-342-3p
